Organism: Homo sapiens
Source: GenCC gene-disease validity submissions

Genes (1):
- TGFBI (transforming growth factor beta induced): definitive (autosomal dominant, Ambry Genetics); strong (autosomal dominant, PanelApp Australia) PMID:9054935

Disease: epithelial-stromal TGFBI dystrophy
Identifier: MONDO:0000764
